Organism: Homo sapiens
Source: Enrichr library PFOCR Pathways 2023
Set type: genes read from a pathway figure of a published paper
Resource: https://pfocr.wikipathways.org/

Genes (15):
CP, EZH2, GM15753, GM16026, LOC102638047, LOC677525, MAL2, MRTO4, MRTO4-PS1, MRTO4-PS2, RPL10A, RPL30, SP110, SPCS2, VHL

Set: PMC6445055 F6
Study: PMC6445055
